Set: chromosome instability WBPhenotype:0000000
Species: Caenorhabditis elegans
Database: WormEnrichr library RNAi Phenotypes WormBase 2018
Set type: genes associated with a phenotype

Genes (10):
- chk-1 (Serine/threonine-protein kinase chk-1)
- polh-1 (DNA polymerase eta)
- dnj-25 (J domain-containing protein)
- pola-1 (DNA polymerase)
- polk-1 (DNA polymerase kappa)
- Y54E10A.6 (B3/B4 tRNA-binding domain-containing protein)
- top-3A (DNA topoisomerase 3)
- srxa-6 (Serpentine Receptor, class T)
- mrg-1 (Mortality factor related protein 1)
- gid-7 (CTLH domain-containing protein;WD_REPEATS_REGION domain-containing protein)
